# histone H3K36 trimethyltransferase activity

Organism: Danio rerio
Source: Gene Ontology annotations
Aspect: molecular function
Evidence codes: IEA electronic annotation; ISS sequence or structural similarity

Catalysis of the reaction: L-lysyl36-[histone H3] + 3 S-adenosyl-L-methionine = 3 H+ + N6,N6,N6-trimethyl-L-lysyl36-[histone H3] + 3 S-adenosyl-L-homocysteine. This reaction is the successive addition of three methyl groups to the lysine residue at position 36 of histone H3, producing histone H3K36me3.

Genes annotated directly (3):
- prdm9 (PR domain containing 9): enables, IEA; ISS
- setd2 (SET domain containing 2, histone lysine methyltransferase): enables, IEA
- smyd5 (SMYD family member 5): enables, IEA; ISS

Identifier: GO:0140955
Synonyms: histone H3K36 mono/di/trimethylase activity; histone H3K36 trimethylase activity; histone lysine N-trimethyltransferase activity (H3-K36 specific)
Parent terms: is a histone H3K36 methyltransferase activity
